Organism: Homo sapiens
Source: Human Phenotype Ontology gene annotations

Genes with this phenotype in their diseases (16):
- AP3B1 (adaptor related protein complex 3 subunit beta 1): Hermansky-Pudlak syndrome 2 (OMIM:608233, 1/1)
- CALR (calreticulin): thrombocythemia 1 (OMIM:187950, 3/3)
- EPHB2 (EPH receptor B2): bleeding disorder, platelet-type, 22 (OMIM:618462, 2/2)
- FLI1 (Fli-1 proto-oncogene, ETS transcription factor): bleeding disorder, platelet-type, 21 (OMIM:617443, 2/2)
- HPS5 (HPS5 biogenesis of lysosomal organelles complex 2 subunit 2): Hermansky-Pudlak syndrome 5 (OMIM:614074, 1/1)
- HPS6 (HPS6 biogenesis of lysosomal organelles complex 2 subunit 3): Hermansky-Pudlak syndrome 6 (OMIM:614075, 1/1)
- IKZF5 (IKAROS family zinc finger 5): thrombocytopenia 7 (OMIM:619130, 2/5)
- ITGA2B (integrin subunit alpha 2b): Glanzmann thrombasthenia 1 (OMIM:273800, 13/13); Glanzmann thrombasthenia (ORPHA:849)
- ITGB3 (integrin subunit beta 3): bleeding disorder, platelet-type, 24 (OMIM:619271, 6/6); Glanzmann thrombasthenia 2 (OMIM:619267, 40/40); Glanzmann thrombasthenia (ORPHA:849)
- MYH9 (myosin heavy chain 9): macrothrombocytopenia and granulocyte inclusions with or without nephritis or sensorineural hearing loss (OMIM:155100, 1/1)
- P2RY12 (purinergic receptor P2Y12): platelet-type bleeding disorder 8 (OMIM:609821)
- RASGRP2 (RAS guanyl releasing protein 2): platelet-type bleeding disorder 18 (OMIM:615888, 3/3)
- RUNX1 (RUNX family transcription factor 1): hereditary thrombocytopenia and hematological cancer predisposition syndrome associated with RUNX1 (OMIM:601399, 1/1)
- SH2B3 (SH2B adaptor protein 3): thrombocythemia 1 (OMIM:187950, 3/3)
- THPO (thrombopoietin): thrombocythemia 1 (OMIM:187950, 3/3)
- TPM4 (tropomyosin 4): bleeding disorder, platelet-type, 25 (OMIM:620486, 2/3)

Genes in whose patients this phenotype was looked for and not seen (2):
- ACTN1 (actinin alpha 1): platelet-type bleeding disorder 15 (OMIM:615193, 0/6)
- GP1BA (glycoprotein Ib platelet subunit alpha): Bernard-Soulier syndrome, type A2, autosomal dominant (OMIM:153670, 0/3)

Phenotype: Impaired ADP-induced platelet aggregation
Abnormal platelet response to ADP as manifested by reduced or lacking aggregation of platelets upon addition of ADP.
Identifier: HP:0004866
Parent terms: is a Impaired platelet aggregation
